5-Fhdpat
Homo sapiens, DSigDB

Evidence: PubChem bioassay activity

Targets (4):
- CYP2D6 (cytochrome P450 family 2 subfamily D member 6 (gene/pseudogene)): Potency 0.631 uM; Potency 1.5849 uM
- CYP1A2 (cytochrome P450 family 1 subfamily A member 2)
- DRD1 (dopamine receptor D1): Potency 7.3078 uM
- HTR1A (5-hydroxytryptamine receptor 1A)
